Flt-3 inhibitor II
Homo sapiens, Probes & Drugs

Targets (6):
- ABL1 (ABL proto-oncogene 1, non-receptor tyrosine kinase): biochemical pActivity 5.89
- BCR (BCR activator of RhoGEF and GTPase): cellular pActivity 5.38
- FLT3 (fms related receptor tyrosine kinase 3): inhibitor; biochemical pActivity 7.48; cellular pActivity 7.4
- KIT (KIT proto-oncogene, receptor tyrosine kinase): cellular pActivity 6.3
- PDGFRA (platelet derived growth factor receptor alpha): biochemical pActivity 6.52
- PDGFRB (platelet derived growth factor receptor beta): inhibitor; biochemical pActivity 6.77
